# subpretectal nucleus

Organism: Mus musculus
Source: Enrichr library Allen Brain Atlas
Set type: genes expressed above or below the brain average in a brain structure
Resource: http://www.brain-map.org/

Up-regulated or higher (301):
Pdp2, Rps15a, Yars1, Ralb, Rdx, Ephb1, Heatr5a, Tmem19, Glp1r, Paqr5, Aurka, Ttn, Ss18l2, Spink1, Pnkd, Cldnd2, Mmp13, Pnpla6, Chrna4, Ttpa, Hes3, Th, Kcnab3, Cygb, Zfp560,
Gtf3c6, Ripk3, Rnf13, Slco4c1, Rgs6, Ubfd1, Slc45a4, Chordc1, Apoc4, Gmppb, Ptpn11, Syt2, Specc1, Tubgcp3, RNF113A, Slc13a2, Csrp1, Psmb9, Lta4h, Loxl3, Ctps1, Micos10, Caprin2, Tstd2, ZNF358,
Prss41, Irx2, Osbpl9, Ang, Or2b11, Prss21, Spin4, Dmbx1, Pgm3, Ankrd34b, Adra2b, Dppa4, Il10, Cdc37l1, Fxyd3, C14ORF180, Scn3a, Mtmr2, Gjc3, Cubn, ZNF726, Mgst2, Tcf7l2, Sult6b1, Exd1,
ZNF606, B3gat3, Grin3a, Tmem154, C11ORF91, Stag3, Med1, Rnd1, ZNF395, Tsc22d3, Wscd1, Fzd1, Col11a1, Nova1, Tmem45b, Mboat1, Slc4a9, Bmper, Bnc2, Aldh1a2, Fyttd1, Rab34, Gstcd, Ffar3, Llgl1,
Slc8a3, Pygm, Kif18b, Igbp1, Mettl15, Ugt2a2, Hilpda, Nacc2, Abcc12, Gpr20, Ugdh, Aldh1l1, Ribc1, Slc39a14, Dnajc27, H2aj, Ppara, Ndufab1, Papln, Esrrb, Nr1d2, Plb1, Minpp1, Fbxo9, F2rl2,
Eno3, Pi15, Dcp2, Tmem212, Dsg4, Pabir2, Atp5mc3, Pbk, Zcchc17, TMEM110-MUSTN1, Nfkbib, Grin2d, Iffo2, Airim, Stk32b, Vamp4, Slc45a1, Foxh1, Tdp2, ZNF175, Efemp2, Taldo1, Endod1, Qrfpr, Adam17,
Psd4, Tfap2d, Sp1, Clu, Agxt2, Bend6, Pitx2, Ccbe1, Usp8, Snapc2, Fn3k, Rcan2, Hgsnat, Pax3, Batf, Tubb4a, Nr2e3, Gstk1, Snapc5, Ttyh2, Ergic2, Slc17a6, Lrr1, Dnaaf19, TAS2R10,
Sipa1l2, Pik3r6, Efcab7, Map4k2, Cxcl5, Opalin, Cdh24, Hapln4, Gpt2, Epha10, Rxrg, Plac8l1, Trnt1, St3gal6, Rnaseh2b, Slc67a1, Pms1, Cer1, Tspan2, Gls2, Lbh, Eml2, Afp, Ppa1, Slc12a2,
Gpr101, Pld5, Unc5b, KRTAP13-2, Zbtb11, Mastl, Mogs, Clgn, Col15a1, Fam98c, Ncapg2, Lrrc3c, Anxa10, C16ORF74, ZNF23, Ufsp2, Cd209b, Il33, Shcbp1, Fchsd1, Mobp, Sec24b, Kbtbd3, Nell1, Irf6,
Hcn2, Naglu, Btn2a2, Tbc1d22a, Phb1, Or4k5, Mageb5, Npas1, Htr2c, Shd, Lypd6b, Nat8l, Lama5, Pex3, Trpm1, Pip5kl1, Chrm2, Fam107a, Btbd16, Vma12, Lgi3, Nkrf, Leng1, Mpl, Hjurp,
Ntaq1, Nmrk2, Ano4, Cavin4, Fam81b, Vamp1, Rfx6, Clcf1, Epha8, Insc, Cdc7, Ddx31, Ltbp3, ZNF502, Mog, Ppie, Sema3f, Bcl10, C2cd4c, Lrrcc1, Limk1, Mob2, Cd83, Slc7a6, Vwa5b2,
Ache, Pigl, C6ORF136, ZNF566, Ddx4, Fcrl1, Sars2, Tmprss3, Nudt13, Col16a1, Slc10a3, Mycbpap, Aldh5a1, Hexim2, Fgf23, Hnrnpa2b1, Mttp, Clec5a, Cachd1, Crebl2, Neurog1, OR13C8, Tacc3, Nrip2, Pvalb,
Gpr160

Down-regulated or lower (300):
Cnot8, Hsd3b1, Clec12a, Nnmt, Rnf20, Spata24, Rnf7, Zfp474, Glg1, Bpifc, Cd207, Ajap1, Sh2d1a, Tor1a, Ccdc80, Bcl2l10, Jmjd8, Zfand2b, Fars2, Zfp42, C1ORF74, ZNF446, Tbl1x, Prelid2, Thbs2,
Ctsz, CYP2C8, Or5i1, Pnp, Suox, Il1rl2, Magt1, Tm7sf2, Foxr1, Ltbp1, Lcmt2, Prss22, Slc68a1, Vpreb3, Il2rb, Commd1, CYP3A7, OR8H1, Xpa, Adam20, Atf3, Atp6v0a4, ZNF362, Cxcl10, Alkbh1,
C11ORF86, Myoz1, Ube2t, Cdc42ep5, Cldn10, Bag4, Ears2, Trmt9b, Insrr, Lclat1, Zbtb44, Eps8l3, Sdr16c5, Cpa3, Slc22a12, Clca1, Nek5, Gpr174, ADH1C, F2, Mpped2, Jmjd4, Sgpp1, SULT1C3, Mbl2,
Skap1, Slc4a11, Tmem101, Surf4, Pcdhac1, Pglyrp3, Mmrn1, Farp1, Chlsn, Kmo, Faim, Rbp4, Kctd21, Cntf, Agbl1, C14ORF119, Habp2, Pgap1, Nsmce1, B3gnt7, Kptn, Ppat, Eif2ak1, Irx4, Il16,
Pik3c2g, Nuak1, C19ORF25, Zranb3, Btla, Tnip3, Slc30a4, Pnrc2, Ly86, Nipsnap3a, Angpt4, Atp10a, Gpx1, Cul7, Cntd1, Pnmt, Cyb5rl, Krt31, Taf6l, Abhd5, Cep57, Uhrf2, Prnd, Sema3a, Sdcbp2,
Aoc3, Sardh, Il10ra, Tchhl1, Pip, Cep152, Ermap, Miox, Kctd19, Tmem117, Cst5, Slc17a3, Acadm, Trpc7, Lrrc8a, Dcbld1, Kirrel2, Gtf2a1, Hmgcs2, Stat4, Zfand5, Get4, Csf3, Fxyd1, Guca1a,
Morn3, Krt24, Pla2g10, Cacng4, P2ry10, Yipf7, Zc3h12c, Dhx40, Aebp1, Heatr6, OR5J2, Wfdc9, Hao1, Proc, Pcdha7, Lat2, Srbd1, Eif4enif1, Htr3a, Foxo1, Cstf3, Slc25a31, Maml3, B3gat2, Tnfrsf11b,
Crygs, Myh3, Acer1, Hoxa7, Rbmx, Amacr, Ccdc122, Ltf, Fbxo48, Tmem237, Ccn4, Rtl3, Cblc, Il17f, Actn4, Txn1, Rnf144b, Cdh26, Arid5a, Rspo2, Kctd6, Nemp2, Cep350, Tas2r142-ps5, C1ORF56,
Pdzk1ip1, Acvr1c, Fzd9, Gcnt2, Tlr6, Krt84, ZNF438, HIST2H3A, Cisd3, Trappc5, Mapk15, Enpp3, Nlrp3, Esr2, Slc16a3, Mrgprg, Gpr45, Tmem236, Trim27, Cip2a, Deup1, Twf2, Fgf2, Ror1, Plbd1,
Ifne, Rem2, Aldh16a1, Prdx4, Rpia, Gpr15, Cdkn2a, C1qtnf3, Cinp, Shbg, CST9L, Prkaa2, Bcl7c, Stx2, Tmem9b, Zdhhc18, Esm1, Hbp1, Bcorl1, Myl2, Ctdspl, Katna1, Hpse, Or4e2, Fpr2,
Nr4a3, Rpl12, Frg1, Acsl4, Il13ra1, Crybb1, SLCO6A1, Tspan31, Gsdma, Mob1b, Smg5, Pcdh8, C5ORF28, Glce, Lama3, Fasl, Fyco1, Dhrs7c, Carm1, Gbp4, Fam47c, Myo1e, Mrgpre, Mfrp, Larp1,
Zfp41, Spsb2, Rfx3, Spata20, Rftn2, Fndc3b, Egfl6, Il12rb2, Hivep3, Ttr, Kcne2, Stk4, Cd86, Creb1, Cripto, Rfc3, Smyd4, Padi1, Krt27, Ahsg, Fmo5, Snta1, Dnase2a, Slc45a2, Scfd2
